GO0001505 regulation of neurotransmitter levels
Homo sapiens, miEAA, miRWalk GO mature

microRNAs (8):
- hsa-miR-744-5p
- hsa-miR-10a-5p
- hsa-miR-378a-3p
- hsa-miR-375-3p
- hsa-miR-155-5p
- hsa-miR-222-3p
- hsa-miR-224-5p
- hsa-miR-92a-3p
